# erythrocytes

Organism: Homo sapiens
Source: Harmonizome dataset GeneRIF Biological Term Annotations
Set type: biological term
Association: gene-biological term associations from literature-supported statements describing functions of genes
Measurement: association by literature curation

Genes (104):
- CLCN2 (chloride voltage-gated channel 2)
- TNF (tumor necrosis factor)
- GZMB (granzyme B)
- S1PR1 (sphingosine-1-phosphate receptor 1)
- CAT (catalase)
- PTPN11 (protein tyrosine phosphatase non-receptor type 11)
- SCGN (secretagogin, EF-hand calcium binding protein)
- PROCR (protein C receptor)
- IGF1 (insulin like growth factor 1)
- ABCC4 (ATP binding cassette subfamily C member 4 (PEL blood group))
- PDXK (pyridoxal kinase)
- MBL2 (mannose binding lectin 2)
- FLOT2 (flotillin 2)
- AMPD3 (adenosine monophosphate deaminase 3)
- AQP3 (aquaporin 3 (Gill blood group))
- PTGIR (prostaglandin I2 receptor)
- SOD1 (superoxide dismutase 1)
- ABCC1 (ATP binding cassette subfamily C member 1 (ABCC1 blood group))
- SLC4A1 (solute carrier family 4 member 1 (Diego blood group))
- HBA1 (hemoglobin subunit alpha 1)
- SLC12A6 (solute carrier family 12 member 6)
- CD55 (CD55 molecule (Cromer blood group))
- ARG1 (arginase 1)
- C8B (complement C8 beta chain)
- SPTA1 (spectrin alpha, erythrocytic 1)
- CD47 (CD47 molecule)
- SNCA (synuclein alpha)
- C8G (complement C8 gamma chain)
- CXADR (CXADR cell adhesion molecule)
- JAK3 (Janus kinase 3)
- PKLR (pyruvate kinase L/R)
- ITGB2 (integrin subunit beta 2)
- F3 (coagulation factor III, tissue factor)
- ICAM1 (intercellular adhesion molecule 1)
- ANXA7 (annexin A7)
- SLC2A1 (solute carrier family 2 member 1)
- ALAS2 (5'-aminolevulinate synthase 2)
- SLC12A4 (solute carrier family 12 member 4)
- EDN1 (endothelin 1)
- TSHR (thyroid stimulating hormone receptor)
- NCR3 (natural cytotoxicity triggering receptor 3)
- ENGASE (endo-beta-N-acetylglucosaminidase)
- RHAG (Rh associated glycoprotein)
- VDAC1 (voltage dependent anion channel 1)
- FADS2 (fatty acid desaturase 2)
- SLC14A1 (solute carrier family 14 member 1 (Kidd blood group))
- GYPA (glycophorin A (MNS blood group))
- APP (amyloid beta precursor protein)
- TRPC6 (transient receptor potential cation channel subfamily C member 6)
- PDE3B (phosphodiesterase 3B)
- CTSE (cathepsin E)
- P2RX7 (purinergic receptor P2X 7)
- FADS1 (fatty acid desaturase 1)
- TGM2 (transglutaminase 2)
- SPTB (spectrin beta, erythrocytic)
- CYBRD1 (cytochrome b reductase 1)
- RAPGEF3 (Rap guanine nucleotide exchange factor 3)
- ACKR1 (atypical chemokine receptor 1 (Duffy blood group))
- PTPN6 (protein tyrosine phosphatase non-receptor type 6)
- GSTP1 (glutathione S-transferase pi 1)
- G6PD (glucose-6-phosphate dehydrogenase)
- SLC29A1 (solute carrier family 29 member 1 (Augustine blood group))
- PRDX2 (peroxiredoxin 2)
- CR1 (complement C3b/C4b receptor 1 (Knops blood group))
- ELP6 (elongator acetyltransferase complex subunit 6)
- IL1B (interleukin 1 beta)
- PANX1 (pannexin 1)
- IL1A (interleukin 1 alpha)
- PGM2 (phosphoglucomutase 2)
- THBD (thrombomodulin)
- CD44 (CD44 molecule (IN blood group))
- FN3K (fructosamine 3 kinase)
- ANK1 (ankyrin 1)
- MTHFR (methylenetetrahydrofolate reductase)
- ADD2 (adducin 2)
- ABCG2 (ATP binding cassette subfamily G member 2 (JR blood group))
- C8A (complement C8 alpha chain)
- CYB5R3 (cytochrome b5 reductase 3)
- ICAM4 (intercellular adhesion molecule 4 (Landsteiner-Wiener blood group))
- EPB42 (erythrocyte membrane protein band 4.2)
- CAV2 (caveolin 2)
- HBB (hemoglobin subunit beta)
- PRKCA (protein kinase C alpha)
- CD36 (CD36 molecule (CD36 blood group))
- HK1 (hexokinase 1)
- PNP (purine nucleoside phosphorylase)
- SLC12A7 (solute carrier family 12 member 7)
- AKR1B1 (aldo-keto reductase family 1 member B)
- ADA (adenosine deaminase)
- GYPC (glycophorin C (Gerbich blood group))
- PEPD (peptidase D)
- SLC9A1 (solute carrier family 9 member A1)
- CAV3 (caveolin 3)
- ANK2 (ankyrin 2)
- EPB41 (erythrocyte membrane protein band 4.1)
- P2RY1 (purinergic receptor P2Y1)
- SPP1 (secreted phosphoprotein 1)
- CD59 (CD59 molecule (CD59 blood group))
- PDE5A (phosphodiesterase 5A)
- NOS3 (nitric oxide synthase 3)
- ARG2 (arginase 2)
- VWF (von Willebrand factor)
- APRT (adenine phosphoribosyltransferase)
- LDHA (lactate dehydrogenase A)
